Organism: Homo sapiens
Source: Harmonizome dataset HMDB Metabolites of Enzymes
Set type: metabolite
Association: protein-metabolite associations by manual literature curation
Measurement: association by literature curation

Genes (34):
LPL, APOA5, APOC3, PNPLA4, LIPC, PNLIP, DGAT2, APOE, CD36, CES1, DGAT1, PNLIPRP2, MOGAT3, CETP, PLB1, APOB, P4HB, MOGAT2, PNPLA3, LIPA, LIPF, SLC27A1, APOA4, PNLIPRP1, MOGAT1,
CPT2, CEL, CPT1A, CPT1B, APOA1, MGLL, LIPE, MTTP, LIPG

Gene list: TG(18:3(9Z,12Z,15Z)/22:0/18:3(9Z,12Z,15Z))
Link: http://www.hmdb.ca/metabolites/HMDB55183
